Organism: Homo sapiens
Source: miEAA, miRBase Seed family mature

microRNAs (1):
- hsa-miR-3686

microRNA set: UCUGUAA
